GO term: acetate transport
Species: Gallus gallus
Database: Gene Ontology annotations
Description: The directed movement of acetate into, out of or within a cell, or between cells, by means of some agent such as a transporter or pore.
Identifier: GO:0006846
Parent terms: is a monocarboxylic acid transport
Aspect: biological process
Evidence codes: IEA electronic annotation

Genes annotated directly (1):
- SLC5A8 (solute carrier family 5 member 8): involved in, IEA
